Organism: Homo sapiens
Source: Rat Genome Database disease ontology annotations
Evidence codes: IAGP association of genotype and phenotype

Genes annotated directly (1):
- XRCC4 (X-ray repair cross complementing 4): IAGP from ClinVar; IAGP from OMIM; IAGP from ClinVar PMID:16199547; 5 more

Disease: SHORT STATURE, MICROCEPHALY, AND ENDOCRINE DYSFUNCTION
In this syndrome short stature and microcephaly are apparent at birth, and there is progressive postnatal growth failure. Endocrine dysfunction, including hypergonadotropic hypogonadism, multinodular goiter, and diabetes mellitus, is present in affected adults. (OMIM)
Identifier: DOID:9002620
Synonyms: SSMED; XRCC4-RELATED CONDITION
Parent terms: is a microcephaly; is a endocrine system disease; is a Dwarfism
